microRNA set: Prosencephalon
Species: Homo sapiens
Database: miEAA, miRWalk Organs mature

microRNAs (1):
- hsa-miR-132-3p
